Organism: Homo sapiens
Source: Enrichr library ProteomicsDB 2020
Set type: proteins with high abundance in a cell line or tissue by mass spectrometry
Resource: https://www.proteomicsdb.org/

Genes (215):
PLAT, NEFL, WASF1, AHDC1, DIABLO, UQCC4, GTF2IRD1, RPS12, TNRC18, HNRNPA2B1, KIF5C, STARD13, KIF21A, CYB5A, EML4, SIGMAR1, KATNAL1, SNX14, CYB561, GAB1, PDLIM5, HNRNPD, ASPM, SEPTIN11, TMEM38B,
NDFIP1, UCHL1, FKBP14, ALYREF, MANSC1, FARSA, COX16, ATP1A3, LARP6, SEPTIN2, HSD17B11, TFPI2, SPC24, DNAJC6, DLAT, ABCA3, L1CAM, PTK2, RBFOX2, FSCN1, CSPP1, ISOC1, SEC13, TBPL1, POLI,
TMEM43, RBM39, ITGA1, TNRC6C, SAPCD2, PLXNA4, KDM6A, CPNE8, NDEL1, PPIA, PAM, HDAC2, FAAP100, NCAM1, SRSF2, SPTBN1, NEK1, ARVCF, ADAT1, TRERF1, EEF1B2, GPBP1, SRSF8, GNAO1, TSPYL5,
H1-5, EVI5, HNRNPH1, RBM23, GAL, EPM2AIP1, ARL6, COX6A1, IFT46, CEP41, LYST, FUS, GAP43, CEP44, DHX9, EEF1A2, SYNPO2, LMTK2, TTC21B, BCOR, RAB3A, FKBP3, PDE3B, NAPB, CDK4,
CKS2, PCGF3, ZBTB2, ILF2, TRMT112, CDAN1, ROMO1, PLXNA2, DHX15, CSNK2A1, CRELD1, METAP2, FBXO11, RAB3C, ABCB1, ENO2, MB21D2, YWHAQ, STRA6, HINT1, SYT1, RBP1, NEFM, DEGS1, RNF168,
ACE, TMT1A, FBXL15, ARHGAP39, MARCKS, SETD5, CAMSAP2, ELOC, DDX39A, VHL, CORO2A, MAP1B, SEZ6L2, RBBP4, SENP6, MYO1B, PAFAH1B2, RPL30, PSMB5, SKP2, TPCN1, TUBB8, ZNF512B, LPIN1, DUSP12,
XRCC6, H4C9, ATP6V1F, GNG4, CDC26, THY1, CNTN1, EPC1, PHF21A, CADM1, ZC3HAV1L, ITGB8, XPR1, EAPP, SREBF2, SLC7A2, TPT1, PHF12, FCER1G, GPC6, SNX3, RPS8, SCG2, APBB1, LZTS1,
TMED7, LETMD1, BZW2, NGLY1, HMBOX1, MGAT5, CHGB, PBK, VGF, USP40, MAOA, TUBB3, IGFBP5, MATR3, CBFA2T2, LATS1, GRAMD4, B3GALT6, C2orf72, DDC, DPYSL2, PRCP, BARD1, FAM50A, RGL2,
INA, ANP32E, TUBB2B, PTS, STON2, REST, GDI1, DYNC1LI1, CDK1, TMEM9, CASZ1, VPS54, MXRA7, FBXL12, PLCB4

Gene set: Neuroblastoma SK-N-BE BTO:0002696 24h P003962-1
